Organism: Homo sapiens
Source: Human Reference Atlas ASCT+B tables
Organ: bone marrow

Gene markers (1):
- MOG (myelin oligodendrocyte glycoprotein)

Cell type: Glial cell, bone marrow
Located in: Bone marrow
